Organism: Mus musculus
Source: miEAA, GO Annotations indirect mature

microRNAs (8):
- mmu-miR-1195
- mmu-miR-15a-5p
- mmu-miR-223-3p
- mmu-miR-3082-5p
- mmu-miR-3089-5p
- mmu-miR-665-3p
- mmu-miR-706
- mmu-miR-804

microRNA set: biotin transmembrane transporter activity (GO:0015225)
